GO term: primary cell septum disassembly
Species: Candidozyma auris
Database: Gene Ontology annotations
Description: Dissolution of the primary septum during cell separation.
Identifier: GO:0030994
Synonyms: hydrolysis of primary cell septum; primary cell septum hydrolysis
Parent terms: is a cellular component disassembly; part of septum digestion after cytokinesis
Aspect: biological process
Evidence codes: IEA electronic annotation

Genes annotated directly (1):
- B9J08_002109: acts upstream of or within, IEA
